Compound: PD232656
Species: Homo sapiens
Database: Probes & Drugs

Targets (13):
- FFP: biochemical pActivity 4.1
- NFKB1 (nuclear factor kappa B subunit 1): biochemical pActivity 5.47
- RORC (RAR related orphan receptor C): biochemical pActivity 4.45
- NFKB2 (nuclear factor kappa B subunit 2): biochemical pActivity 5.47
- ALOX15 (arachidonate 15-lipoxygenase): biochemical pActivity 4.8
- RELA (RELA proto-oncogene, NF-kB subunit): biochemical pActivity 5.47
- ALDH1A1 (aldehyde dehydrogenase 1 family member A1): biochemical pActivity 4.5
- RAB9A (RAB9A, member RAS oncogene family): biochemical pActivity 6.2
- PTPN11 (protein tyrosine phosphatase non-receptor type 11): biochemical pActivity 5.55
- PHKA2 (phosphorylase kinase regulatory subunit alpha 2): biochemical pActivity 4.85
- TP53 (tumor protein p53): biochemical pActivity 5.2
- NPC1 (NPC intracellular cholesterol transporter 1): biochemical pActivity 5.95
- SMN1 (survival of motor neuron 1, telomeric): biochemical pActivity 5.65
